Organism: Homo sapiens
Source: Harmonizome dataset DISEASES Curated Gene-Disease Association Evidence Scores
Set type: disease
Association: gene-disease associations by integrating evidence from manual literature curation
Measurement: association by literature curation

Genes (76):
- ACTG1 (actin gamma 1)
- ADCY1 (adenylate cyclase 1)
- ATP2B2 (ATPase plasma membrane Ca2+ transporting 2)
- CABP2 (calcium binding protein 2)
- CCDC50 (coiled-coil domain containing 50)
- CDH23 (cadherin related 23)
- CEACAM16 (CEA cell adhesion molecule 16, tectorial membrane component)
- CIB2 (calcium and integrin binding family member 2)
- CLDN14 (claudin 14)
- COCH (cochlin)
- COL11A2 (collagen type XI alpha 2 chain)
- COL11A2P1 (collagen type XI alpha 2 pseudogene 1)
- COL4A6 (collagen type IV alpha 6 chain)
- DIABLO (diablo IAP-binding mitochondrial protein)
- DIAPH1 (diaphanous related formin 1)
- DIAPH3 (diaphanous related formin 3)
- ELMOD3 (ELMO domain containing 3)
- ESPN (espin)
- ESRRB (estrogen related receptor beta)
- EYA4 (EYA transcriptional coactivator and phosphatase 4)
- GJB2 (gap junction protein beta 2)
- GJB3 (gap junction protein beta 3)
- GJB6 (gap junction protein beta 6)
- GRHL2 (grainyhead like transcription factor 2)
- GRXCR1 (glutaredoxin and cysteine rich domain containing 1)
- GRXCR2 (glutaredoxin and cysteine rich domain containing 2)
- GSDME (gasdermin E)
- HGF (hepatocyte growth factor)
- ILDR1 (immunoglobulin like domain containing receptor 1)
- KARS1 (lysyl-tRNA synthetase 1)
- KCNQ4 (potassium voltage-gated channel subfamily Q member 4)
- LHFPL5 (LHFPL tetraspan subfamily member 5)
- LOXHD1 (lipoxygenase homology PLAT domains 1)
- MARVELD2 (MARVEL domain containing 2)
- MSRB3 (methionine sulfoxide reductase B3)
- MYH14 (myosin heavy chain 14)
- MYH9 (myosin heavy chain 9)
- MYO15A (myosin XVA)
- MYO1A (myosin IA)
- MYO3A (myosin IIIA)
- MYO6 (myosin VI)
- MYO7A (myosin VIIA)
- OTOA (otoancorin)
- OTOF (otoferlin)
- OTOG (otogelin)
- OTOGL (otogelin like)
- P2RX2 (purinergic receptor P2X 2)
- PCDH15 (protocadherin related 15)
- PJVK (pejvakin)
- PNPT1 (polyribonucleotide nucleotidyltransferase 1)
- POU3F4 (POU class 3 homeobox 4)
- POU4F3 (POU class 4 homeobox 3)
- PRPS1 (phosphoribosyl pyrophosphate synthetase 1)
- PTPRQ (protein tyrosine phosphatase receptor type Q)
- RDX (radixin)
- SERPINB6 (serpin family B member 6)
- SIX1 (SIX homeobox 1)
- SLC17A8 (solute carrier family 17 member 8)
- SLC26A4 (solute carrier family 26 member 4)
- SLC26A5 (solute carrier family 26 member 5)
- SMPX (small muscle protein X-linked)
- STRC (stereocilin)
- STRCP1 (stereocilin pseudogene 1)
- SYNE4 (spectrin repeat containing nuclear envelope family member 4)
- TBC1D24 (TBC1 domain family member 24)
- TECTA (tectorin alpha)
- TMC1 (transmembrane channel like 1)
- TMIE (transmembrane inner ear)
- TMPRSS3 (transmembrane serine protease 3)
- TNC (tenascin C)
- TPRN (taperin)
- TRIOBP (TRIO and F-actin binding protein)
- TSPEAR (thrombospondin type laminin G domain and EAR repeats)
- USH1C (USH1 protein network component harmonin)
- WFS1 (wolframin ER transmembrane glycoprotein)
- WHRN (whirlin)

Set: nonsyndromic deafness
An auditory system disease that is associated with permanent hearing loss caused by damage to structures in the inner ear and/or the middle ear, which is not associated with other signs and symptoms. (Human Disease Ontology, DOID_0050563)
